Nectogale elegans: curated Gene Ontology annotations
Source: UniProt-GOA
Evidence codes: ISS sequence or structural similarity

mitochondrial inner membrane (cellular component, GO:0005743)
- MT-CYB (Cytochrome b): located in, ISS
